PD230915
Homo sapiens, Probes & Drugs

Targets (8):
- KDM4E (lysine demethylase 4E): biochemical pActivity 4.5
- ALDH1A1 (aldehyde dehydrogenase 1 family member A1): biochemical pActivity 4.45
- SMN1 (survival of motor neuron 1, telomeric): biochemical pActivity 7.55
- MEN1 (menin 1): biochemical pActivity 4.4
- MAPT (microtubule associated protein tau): biochemical pActivity 5.07
- VCP (valosin containing protein): biochemical pActivity 5.59
- KMT2A (lysine methyltransferase 2A): biochemical pActivity 4.4
- RORC (RAR related orphan receptor C): biochemical pActivity 4.55
